# phosphatidylinositol 3-kinase complex, class III, type II

Organism: Arabidopsis thaliana
Source: Gene Ontology annotations
Aspect: cellular component
Evidence codes: IBA biological aspect of ancestor

A class III phosphatidylinositol 3-kinase complex that is involved in vacuolar protein sorting (VPS) via endosomes. In budding yeast, this complex consists of Vps30p, Vps34p, Vps38 and Vps15p.

Genes annotated directly: part of, IBA (5):
AT2G32760, VPS15, VPS34, AT2G45990, ATG6

Identifier: GO:0034272
Parent terms: is a phosphatidylinositol 3-kinase complex, class III
